# long-term synaptic potentiation (GO:0060291)

Organism: Drosophila melanogaster
Source: FlyEnrichr library GO Biological Process GeneRIF Predicted zscore
Set type: genes predicted for the term from their co-expression with genes already linked to it

Genes (70):
- dos (daughter of sevenless)
- AP-2alpha (Adaptor Protein complex 2, alpha subunit)
- Fur1 (Furin 1)
- Vav (Vav guanine nucleotide exchange factor)
- blanks (blanks)
- Vang (Van Gogh)
- babo (baboon)
- wge (winged eye)
- S6k (Ribosomal protein S6 kinase)
- mst (misato)
- Mkp3 (Mitogen-activated protein kinase phosphatase 3)
- aop (anterior open)
- Swip-1 (Swiprosin-1)
- Strica (Ser/Thr-rich caspase)
- Nsun2 (NOP2-Sun domain family, member 2)
- fru (fruitless)
- Moe (Moesin)
- pigs (pickled eggs)
- Nup214 (Nucleoporin 214kD)
- wfs1 (wolfram syndrome 1)
- Tbce (Tubulin-binding cofactor E)
- scra (scraps)
- ena (enabled)
- hep (hemipterous)
- C3G (C3G guanyl-nucleotide exchange factor)
- CG3251 (uncharacterized protein)
- Syx1A (Syntaxin 1A)
- scf (supercoiling factor)
- Rala (Ras-like protein A)
- fs(1)Yb (female sterile (1) Yb)
- Pat1 (Protein interacting with APP tail-1)
- Pvr (PDGF- and VEGF-receptor related)
- loco (locomotion defects)
- PPO3 (Prophenoloxidase 3)
- kuz (kuzbanian)
- Rap1 (Rap1 GTPase)
- RhoGAP18B (Rho GTPase activating protein at 18B)
- raw (raw)
- spg (sponge)
- ush (u-shaped)
- Dark (Death-associated APAF1-related killer)
- yata (yata)
- Apc (APC-like)
- hppy (happyhour)
- ssx (sister-of-Sex-lethal)
- robo1 (roundabout 1)
- E2f1 (E2F transcription factor 1)
- trio (trio)
- step (steppke)
- Rip11 (Rab11 interacting protein)
- cindr (CIN85 and CD2AP related)
- zfh1 (Zn finger homeodomain 1)
- spz (spatzle)
- CkIIbeta (Casein kinase II beta subunit)
- pnt (pointed)
- Deaf1 (Deformed epidermal autoregulatory factor-1)
- kibra (kibra)
- l(2)gd1 (lethal (2) giant discs 1)
- HDAC4 (Histone deacetylase 4)
- flfl (falafel)
- trr (trithorax-related)
- Sec6 (Secretory 6)
- Piezo (piezo)
- pnr (pannier)
- Vps13 (Vacuolar protein sorting 13)
- Hipk (Homeodomain interacting protein kinase)
- Rab35 (Rab35)
- Prosap (prosap)
- mon2 (monensin sensitivity 2)
- spi (spitz)
